cilium or flagellum-dependent cell motility
Danio rerio, ZFIN single-gene phenotypes, by affected structure or process

Cell motility due to movement of eukaryotic cilia or bacterial-type flagella or archaeal-type flagella.

Identifier: GO:0001539
Synonyms: ciliary/flagellar motility
Parent terms: is a cell motility
Child terms with annotated genes: cilium-dependent cell motility (4)
Aspect: biological process

Genes whose perturbation gives this phenotype (6):
- ccdc40 (coiled-coil domain 40 molecular ruler complex subunit): (increased rate) ccdc40<to237b/to237b> ZDB-PUB-070629-15
- cfap298 (cilia and flagella associated protein 298): (decreased rate) cfap298<tm304/tm304> ZDB-PUB-070629-15
- dnaaf11 (dynein axonemal assembly factor 11): (decreased rate) dnaaf11<tg238a/tg238a> ZDB-PUB-070629-15
- drc4 (dynein regulatory complex subunit 4): (arrested) WT + MO1-drc4 ZDB-PUB-090330-2
- shy: (decreased rate) shy<tf214a/tf214a> ZDB-PUB-070629-15
- stk36 (serine/threonine kinase 36 (fused homolog, Drosophila)): (disrupted) AB + MO1-stk36 + MO4-tp53 ZDB-PUB-090324-16

Further genes annotated to more specific terms (3):
- dnaaf6 (dynein axonemal assembly factor 6)
- mettl3 (methyltransferase like 3)
- pih1d1 (PIH1 domain containing 1)
